Disease: triosephosphate isomerase deficiency
Species: Xenopus tropicalis
Database: Alliance of Genome Resources disease annotations
Description: A glucose metabolism disorder that is characterized by chronic haemolytic anaemia, cardiomyopathy, susceptibility to infections and severe neurological dysfunction, and has material basis in the triosephosphate isomerase enzyme (TPI1) gene inherited as an autosomal recessive trait.
Identifier: DOID:0050884
Synonyms: TPID; triose phosphate-isomerase deficiency
Parent terms: is a congenital nonspherocytic hemolytic anemia; is a glucose metabolism disease
Evidence codes: IEA electronic annotation

Associated genes (1):
- tpi1 (triosephosphate isomerase 1): implicated via orthology, IEA based on TPI1 (Hsa), TPI1 (Sce), Tpi (Dme), Tpi1 (Mmu)
